# retinitis pigmentosa 86

Organism: Homo sapiens
Source: GenCC gene-disease validity submissions

Genes (1):
- KIAA1549 (KIAA1549): moderate (autosomal recessive, Ambry Genetics); strong (autosomal recessive, ClinGen) PMID:23105016 PMID:30120214; strong (autosomal recessive, Labcorp Genetics (formerly Invitae)) PMID:23105016 PMID:24938718

Identifier: MONDO:0032834
